Transcription factor: NR1I3 (nuclear receptor subfamily 1 group I member 3)
Species: Homo sapiens
Database: ChEA3 tissue library, urinary
Content: genes co-expressed with the factor in samples of this tissue

Co-expressed genes (300):
ZNF684, AGBL4, ETNPPL, SLC51A, LIPT1, CCDC158, GUSBP5, RP11-231P20.2, ADCY10, TMPRSS12, ZG16, DBT, MISO1, PRR23C, RP11-310N16.1, NAAA, SLC9B1, AC010886.2, RP11-362F19.2, CFAP299, PRORY, AL590235.1, GPR155, AKR7L, EFHB,
ANAPC1P1, DYDC1, AGXT, SDHC, RP11-809N15.3, FLACC1, TM4SF20, CRIPTOP6, CD300LG, AC136289.1, OTUD6A, RP4-798A17.5, ZCWPW2, CIMIP5, ZNF90P1, C2orf15, COQ6, PAFAH2, ZMYND12, CD160, LRIT3, TEDDM1, IARS2P1, G6PC2, GLB1L,
AF111168.1, OCLM, ASZ1, FADS6, LRRC37A5P, AC006026.1, KCTD6, DDX50P1, SLC25A33, LEKR1, POLN, SPMIP3, SLC25A44, LRRC34, IRGM, ASB18, RP11-33O4.2, RP11-730A19.5, TMEM150C, CCDC27, AC098614.2, SYCP1, GRK4, UQCRHL, C1orf141,
CTD-2651B20.5, LRRC2, RP11-483G21.3, RP11-624J6.2, DEMA1, TBC1D27P, RP11-805L22.2, ANKS4B, SPACA9, RPL6P2, SEPSECS, PNPLA1, RPL18AP7, RP11-101O6.2, FNBP1P1, CFAP68, LRRC28, ABCG5, MDS2, PECR, ELOCP33, FHIT, RBM44, TMEM17, MORN1,
IHO1, WDR64, USH2A, ERMN, LIAS, ABHD1, AC144530.1, RRH, TMEM207, SPATA21, THEM4, MOGAT3, RP3-499B10.3, NUP210L, RP11-231P20.6, WDR17, SLC13A5, NKIRAS1, HNRNPA1P39, PSMD10P2, NME9, AL356289.1, FITM2, CTD-2206N4.4, CNBD2,
ASB14, RGPD4, RP11-77H9.1, RP5-966M1.7, ZNF843, SLIRP-OT1, FCRL2, OR4F13P, CTC-539A10.7, RDH5, MTCO1P14, LURAP1, UPP2, RP11-536L3.4, DAND5, AC073052.1, RP11-490K7.4, AL023875.1, PDC, MTND2P12, IMPG2, C1orf167, EEF1A1P25, FBXO36, DNAAF1,
MAEL, FTOP1, RP11-681L4.2, CTD-2521M24.4, LRTOMT, RP11-597D13.7, ANKRD45, NPHP1, MS4A10, BEND2, ZNF716, TMEM192, CNDP1, RP11-760D2.13, SMIM12, CTRC, CRX, PP2D1, RP11-386I23.1, NCMAP, CIBAR1P2, GS1-304P7.1, CYP8B1, GRM6, NLRP12,
HIBCH, ARSF, DNAJC16, RP13-198D9.4, OR7D2, CA6, TERB1, NICN1, EIF2S2P5, SERPINB10, CDHR4, MORN3, EEF1B2P7, HAMP, MRPS17P1, PRORSD1P, ART3, OR7E100P, USP26, MTCO3P42, C1orf56, SFXN2, LRRC66, DUTP6, RP11-690I21.1,
PTGES3P2, RP11-270M14.1, SLC33A1, IZUMO2, C3orf49, RP11-451F14.1, CLLU1, USHBP1, OGG1, NQO2, RP11-820K3.3, ABHD14A, TATDN3, RP11-214J9.1, RBM22P2, GFI1B, DCAF4L1, MTND1P10, PABPC1P1, HOATZ, CIROZ, AC006994.3, CDC20B, ZNF492, IDNK,
SLC19A4P, DRC9, CTD-3006G17.2, ANKRD55, PSPN, AMD1P4, BRDT, SVOP, GMCL1P2, RP11-586D19.1, RP5-859M6.1, APOBEC4, SUMO1P2, PPM1K, OR51E2, DUSP28, DHODH, EAF2, TMEM239, PRLHR, NLRP11, SWSAP1, CTD-2349B8.1, COX18, TSLIG3C,
RP11-638I8.1, GIPC2, PDZD9, COX20, AC068724.1, CIDECP1, FBXO48, SLC5A5, RPS11P6, CCL16, CEP19, RP11-531F16.3, WDR97, LGSN, PRSS55, WDR31, RP11-570L14.1, FREM3, CIART, TBXA2R, CDH18, OR2T10, GS1-304P7.2, MTCO3P21, NIT2,
MTATP8P2, PCARE, NANOGNB, SCRN3, PUS10, TAFA1, RPL29P25, HSPE1P25, AC105339.1, FLJ42102, RP11-2I17.1, FAM194C, SETP10, NDST3, ABHD18, RP11-266L9.1, NME6, IBA57, CEACAM8, ZNF2, DRC3, RP11-624D20.1, TLCD3B, RPL23AP30, RBP7
